# eosinophilia

Organism: Homo sapiens
Source: Harmonizome dataset GWASdb SNP-Disease Associations
Set type: disease
Association: gene-disease associations by manual GWAS curation
Measurement: genetic association by data aggregation from genome-wide association and other genetic association studies

Genes (44):
SH2B3 IL33R WDR36 PCNX2 TNXB SOCS6 NFATC1 SNTG2 STYK1 ULK4 TTC7A CARINH SYN3 SMARCA4 GRIN2A PTPRD SCHIP1 TTC27 SORCS2 PDE9A GLIS3 RBFOX1 ROBO2 DNMT3B FOXP1
PDE11A PHACTR2 DAB1 DOCK2 MTHFD1 CDH11 MPPED2 ERC2 CARM1 C19orf38 ABCA1 HLA-F-AS1 CDH2 SGCZ RBM18 ANLN FAM149A UBASH3A MEIS2

Link: http://jjwanglab.org/gwasdb/gwasdb2/gwasdb2/go_trait/DOID:999
